Organism: Homo sapiens
Source: singleCellBase
Tissue: Lung

Markers, PMID 31840053 (24):
BANK1, C1QB, CCL17, CD14, CD3E, CD3G, CD68, CD79A, CD86, CD8A, EBF1, GATA3, IL18, IL33R, JCHAIN, KLRD1, MRC1, MS4A1, NAAA, NKG7, PF4, S100A8, S100A9, TPSB2

Markers, PMID 32603599 (3):
PTPRC, CD163, CD96

Cell type: Immune cells, Lung
Papers: Single-cell connectomic analysis of adult mammalian lungs | Single Cell Transcriptomic Analysis Identifies a Unique Pulmonary Lymphangioleiomyomatosis Cell
